Organism: Homo sapiens
Source: Probes & Drugs

Targets (7):
- DUSP26 (dual specificity phosphatase 26): biochemical pActivity 4.78
- PTPN1 (protein tyrosine phosphatase non-receptor type 1): biochemical pActivity 5.77
- PTPN11 (protein tyrosine phosphatase non-receptor type 11): biochemical pActivity 6.5
- PTPN6 (protein tyrosine phosphatase non-receptor type 6): biochemical pActivity 6.45
- PTPN7 (protein tyrosine phosphatase non-receptor type 7): biochemical pActivity 5.11
- PTPRC (protein tyrosine phosphatase receptor type C): biochemical pActivity 4.07
- PTPRJ (protein tyrosine phosphatase receptor type J): biochemical pActivity 4.18

Compound: NSC 87877
